Organism: Mus musculus
Source: miEAA, miRPathDB GO Molecular function mature

microRNAs (9):
mmu-miR-1905, mmu-miR-1936, mmu-miR-1a-3p, mmu-miR-206-3p, mmu-miR-222-3p, mmu-miR-34b-3p, mmu-miR-484, mmu-miR-490-3p, mmu-miR-501-5p

microRNA set: enzyme inhibitor activity
